Disease: ABeta amyloidosis, Dutch type
Species: Homo sapiens
Database: Orphanet rare diseases and associated genes
Description: A form of hereditary cerebral hemorrhage with amyloidosis characterized by severe cerebral amyloid angiopathy (CAA), predominantly hemorrhagic strokes and dementia.
Identifier: ORPHA:100006
Parent terms: is a Hereditary cerebral amyloid angiopathy

Associated genes (1):
- APP (amyloid beta precursor protein): disease-causing germline mutation(s), PMID:24870607
